Organism: Homo sapiens
Source: Enrichr library PFOCR Pathways 2023
Set type: genes read from a pathway figure of a published paper
Resource: https://pfocr.wikipathways.org/

Genes (24):
- BCAR1 (BCAR1 scaffold protein, Cas family member)
- DDN (dendrin)
- FGG (fibrinogen gamma chain)
- CSK (C-terminal Src kinase)
- RASGRP2 (RAS guanyl releasing protein 2)
- SYK (spleen associated tyrosine kinase)
- CRK (CRK proto-oncogene, adaptor protein)
- TLN1 (talin 1)
- SRC (SRC proto-oncogene, non-receptor tyrosine kinase)
- PTK2 (protein tyrosine kinase 2)
- RAP1A (RAP1A, member of RAS oncogene family)
- SHC1 (SHC adaptor protein 1)
- RAPGEF3 (Rap guanine nucleotide exchange factor 3)
- AKT1 (AKT serine/threonine kinase 1)
- GRB2 (growth factor receptor bound protein 2)
- APBB1IP (amyloid beta precursor protein binding family B member 1 interacting protein)
- SOS1 (SOS Ras/Rac guanine nucleotide exchange factor 1)
- FGA (fibrinogen alpha chain)
- PTPN1 (protein tyrosine phosphatase non-receptor type 1)
- ITGB3 (integrin subunit beta 3)
- RASGRP1 (RAS guanyl releasing protein 1)
- RAPGEF4 (Rap guanine nucleotide exchange factor 4)
- PDPK1 (3-phosphoinositide dependent protein kinase 1)
- FGB (fibrinogen beta chain)

Gene list: PMC4721243 F3
Study: PMC4721243
